# lethal (part 2 of 4)

Organism: Caenorhabditis elegans
Source: WormBase phenotype annotations
Further genes annotated only to more specific terms: 2903

Animals die prematurely at any stage of the life cycle.

Genes whose perturbation gives this phenotype, continued:
- eol-1: (allele) WB:WBVar02148287
- epg-3: (allele) WB:WBVar00600864
- epg-5: (allele) WB:WBVar00249563; (allele) WB:WBVar02147747; (allele) WB:WBVar02147748; 2 more
- epi-1: (RNAi) WBPaper00032026
- epn-1: (allele) WB:WBVar00252053
- ept-1: (allele) WB:WBVar00251871
- ercc-1: (allele) WB:WBVar00250904
- ergi-3: (allele) WB:WBVar01474146
- erh-2: (RNAi) WBPaper00031384
- erm-1: (allele) WB:WBVar00249709
- ero-1: (allele) WB:WBVar00250719
- ess-2: (allele) WB:WBVar02147044
- etc-1: (allele) WB:WBVar00600968
- etr-1: (allele) WB:WBVar01474097; (RNAi) WBPaper00029258
- ets-4: (allele) WB:WBVar00252238
- exc-4: (allele) WB:WBVar00241553
- exc-5: (allele) WB:WBVar00249460
- exoc-7: (allele) WB:WBVar01473762
- exoc-8 (Exocyst component Exo84 C-terminal domain-containing protein;PH domain-containing protein): (RNAi) WBPaper00029258
- exos-2: (allele) WB:WBVar02125521
- exos-3: (allele) WB:WBVar02141128
- exos-4.1: (allele) WB:WBVar02143906; (allele) WB:WBVar02143907
- exos-4.2: (allele) WB:WBVar02143908
- exp-2: (allele) WB:WBVar02125146
- eya-1: (allele) WB:WBVar00249788
- F01G10.10: (allele) WB:WBVar02146296
- F01G10.9: (allele) WB:WBVar02146296
- F10C1.1: (allele) WB:WBVar00250725
- F10D11.6 (BPI1 domain-containing protein;Lipid-binding serum glycoprotein C-terminal domain-containing protein): (allele) WB:WBVar00251642
- F10D7.5: (allele) WB:WBVar02125172
- F11A10.10: (allele) WB:WBVar00296730
- F11A10.5 (Protein ST7 homolog): (RNAi) WBPaper00029258
- F12F6.20: (allele) WBPaper00031153
- F13B12.2: (allele) WB:WBVar00317511
- F13C5.2: (RNAi) WBPaper00029258
- F13E6.2: (RNAi) WBPaper00029258
- F13H6.10: (allele) WB:WBVar00249562
- F13H6.13: (allele) WB:WBVar00249562
- F13H6.16: (allele) WB:WBVar00249562
- F13H6.24: (allele) WB:WBVar00249562
- F14D2.11: (RNAi) WBPaper00031384
- F15A2.10: (allele) WB:WBVar02146689
- F15A2.12 (ncRNA): (allele) WB:WBVar02146689
- F15A2.8: (allele) WB:WBVar02146689
- F15D4.4: (allele) WB:WBVar00251518
- F16B12.6: (allele) WB:WBVar00296737
- F17C11.15: (allele) WB:WBVar00252074
- F18A1.11: (RNAi) WBPaper00029258
- F18H3.1: (allele) WB:WBVar02146689
- F18H3.6: (allele) WB:WBVar02146689
- F19B6.1: (allele) WB:WBVar00251269
- F20H11.4: (allele) WB:WBVar00597592
- F22B3.10: (allele) WB:WBVar02148326
- F22B3.13: (allele) WB:WBVar02148326
- F22B3.5: (allele) WB:WBVar02148326
- F22B3.7: (allele) WB:WBVar02148326
- F22D6.16: (RNAi) WBPaper00029258
- F22H10.2: (allele) WB:WBVar02148009
- F22H10.3: (allele) WB:WBVar02148009
- F23B12.7: (allele) WB:WBVar00317317
- F23H11.5: (allele) WB:WBVar00249918; (allele) WB:WBVar00250014
- F23H12.3: (allele) WB:WBVar00252472
- F25D1.10: (allele) WB:WBVar02148285
- F25D1.11: (allele) WB:WBVar02148285
- F25D1.3: (allele) WB:WBVar02148285
- F25D1.5: (allele) WB:WBVar02148285
- F25D1.7: (allele) WB:WBVar02148285
- F25D1.8: (allele) WB:WBVar02148285
- F25D1.9: (allele) WB:WBVar02148285
- F25H2.12 (Methyltransferase domain-containing protein): (allele) WB:WBVar00251585
- F25H2.14: (allele) WB:WBVar00251585
- F25H2.16: (allele) WB:WBVar00251585
- F26A3.11: (allele) WB:WBVar02145161
- F26A3.4: (allele) WB:WBVar02145161
- F26A3.5: (allele) WB:WBVar01473854; (allele) WB:WBVar02145161
- F26D10.24: (RNAi) WBPaper00031384
- F26E4.14: (allele) WB:WBVar00252407; (RNAi) WBPaper00031384
- F26E4.16: (allele) WB:WBVar00252407
- F26E4.7: (allele) WB:WBVar00251903
- F27E5.3: (allele) WB:WBVar00249497
- F28C6.8: (allele) WB:WBVar02125529; (allele) WB:WBVar02141154
- F29G9.13: (allele) WB:WBVar00250722
- F31C3.15: (allele) WB:WBVar02148058
- F32B5.1: (allele) WB:WBVar00252509
- F32D8.4: (allele) WB:WBVar00251294
- F32G8.2: (allele) WB:WBVar02148285
- F32H2.6: (RNAi) WBPaper00024532
- F33D11.10 (RNA helicase): (RNAi) WBPaper00029258
- F35G12.15: (allele) WB:WBVar00249540
- F35H10.6: (allele) WB:WBVar00251193
- F37A4.6: (RNAi) WBPaper00029258
- F37C12.14: (RNAi) WBPaper00029258; (RNAi) WBPaper00031384
- F37F2.2: (allele) WB:WBVar00250559
- F38E1.3: (allele) WB:WBVar00252579
- F39B1.3: (RNAi) WBPaper00006051
- F39B1.t1: (RNAi) WBPaper00006051
- F39B1.t2: (RNAi) WBPaper00006051
- F39H2.3: (allele) WB:WBVar00250967
- F40G12.10: (allele) WB:WBVar00597593
- F42A8.1: (allele) WB:WBVar02146654
- F42A8.4: (allele) WB:WBVar02146654
- F42G8.8: (allele) WB:WBVar00597600
- F42H10.11 (ncRNA): (allele) WB:WBVar02147044
- F42H10.12: (allele) WB:WBVar02147044
- F42H10.13: (allele) WB:WBVar02147044
- F42H10.14: (allele) WB:WBVar02147044
- F42H10.15: (allele) WB:WBVar02147044
- F42H10.16: (allele) WB:WBVar02147044
- F42H10.2: (allele) WB:WBVar02147044
- F42H10.3 (LIM and SH3 domain protein F42H10.3): (allele) WB:WBVar02147044
- F42H10.6: (allele) WB:WBVar02147044
- F42H10.9: (allele) WB:WBVar02147044
- F44E2.7: (allele) WB:WBVar00252810
- F45G2.8: (RNAi) WBPaper00029258
- F46A9.12: (RNAi) WBPaper00035946
- F47B10.10: (allele) WB:WBVar00251736
- F47B7.14: (allele) WB:WBVar02144069
- F47B7.2: (allele) WB:WBVar02144069
- F48A9.4: (allele) WB:WBVar00250416
- F48A9.6: (RNAi) WBPaper00048645
- F48C1.3: (allele) WB:WBVar00251769
- F48E3.2: (allele) WB:WBVar00317506
- F48E8.3: (allele) WB:WBVar00250893
- F49E2.5: (allele) WB:WBVar02125159; (allele) WB:WBVar02125205
- F52B11.2: (allele) WB:WBVar01474359
- F52C6.3: (RNAi) WBPaper00029211; (RNAi) WBPaper00029258
- F52D10.4: (allele) WB:WBVar00317284
- F53A2.9: (RNAi) WBPaper00006051
- F53F4.25: (allele) WB:WBVar02125272
- F53G2.12: (RNAi) WBPaper00031384
- F54C4.7: (allele) WB:WBVar00250298
- F54C9.12: (allele) WB:WBVar00249441
- F54D12.22: (allele) WB:WBVar00250051
- F54D12.23: (allele) WB:WBVar00250051
- F54D5.5: (allele) WB:WBVar00251732
- F54F2.9: (allele) WBPaper00041266
- F54H5.3: (allele) WB:WBVar00251484
- F55A8.7: (allele) WBPaper00005609
- F55C12.11: (allele) WB:WBVar02148200
- F55C12.16: (allele) WB:WBVar02148200
- F55C12.4: (allele) WB:WBVar02148200
- F55C12.9: (allele) WB:WBVar02148200
- F55F10.1: (allele) WB:WBVar00252603
- F56A3.6: (allele) WBPaper00040589
- F56C11.3: (allele) WB:WBVar01429547; (allele) WB:WBVar01473748
- F56C9.12: (allele) WB:WBVar00249349; (RNAi) WBPaper00029258
- F56D1.1: (allele) WB:WBVar00249841
- F57B9.13: (allele) WB:WBVar00252925; (allele) WB:WBVar00600928; (allele) WB:WBVar01474422
- F57B9.8: (allele) WB:WBVar00252925
- F57H12.10: (allele) WB:WBVar00250840
- F58E10.8: (allele) WB:WBVar02148287
- F58G1.7: (allele) WB:WBVar00248703
- F59B2.11: (allele) WB:WBVar02145120
- F59B2.12: (allele) WB:WBVar02145120
- F59B2.14: (allele) WB:WBVar02145120
- F59B2.16: (allele) WB:WBVar02145120
- F59B2.17: (allele) WB:WBVar02145120
- F59B2.18 (ncRNA): (allele) WB:WBVar02145120
- F59B2.8: (allele) WB:WBVar02145120
- F59B2.9: (allele) WB:WBVar02145120
- F59G1.10: (allele) WB:WBVar02146687
- F59G1.11: (allele) WB:WBVar02146687
- F59G1.12: (allele) WB:WBVar02146687
- F59G1.14: (allele) WB:WBVar02146687
- F59G1.4 (LisH domain-containing protein;VQ domain-containing protein): (allele) WB:WBVar02146687
- fah-1: (allele) WB:WBVar00252418; (RNAi) WBPaper00036083
- fan-1 (Fanconi-associated nuclease;Fanconi-associated nuclease 1 homolog): (allele) WB:WBVar00249471
- farl-11: (allele) WB:WBVar01474113
- fars-1 (phenylalanine--tRNA ligase): (allele) WBPaper00040589; (RNAi) WBPaper00035931
- fasn-1: (RNAi) WBPaper00042257; (RNAi) WBPaper00024532
- fath-1: (RNAi) WBPaper00029211
- fau-1 (Ubiquitin-like domain-containing protein): (allele) WB:WBVar01473759
- fbf-2 (Fem-3 mRNA-binding factor 2): (allele) WB:WBVar00250182; (RNAi) WBPaper00029258
- fbl-1: (allele) WB:WBVar00250261
- fbn-1: (allele) WB:WBVar00249339
- fbxa-76: (allele) WB:WBVar00597583
- fbxl-2: (allele) WB:WBVar00317333
- fcp-1: (allele) WB:WBVar00250988
- fdx-2 (2Fe-2S ferredoxin-type domain-containing protein): (allele) WB:WBVar00603972; (allele) WB:WBVar02143889
- fem-3: (allele) WB:WBVar00252640
- fezf-1: (allele) WB:WBVar00250397
- figl-1: (allele) WB:WBVar00249835
- fitm-2: (allele) WB:WBVar00252266
- fkh-7: (allele) WB:WBVar00252860
- fli-1: (allele) WB:WBVar00249410
- fog-1 (RRM domain-containing protein): (allele) WB:WBVar00296369
- fog-3: (allele) WB:WBVar00252874; (allele) WB:WBVar00296356
- fos-1: (allele) WB:WBVar00250722; (RNAi) WBPaper00048645
- frh-1 (Frataxin, mitochondrial): (allele) WB:WBVar01429601
- frpr-10: (allele) WB:WBVar00249914
- fshr-1: (allele) WB:WBVar00252525
- ftt-2: (allele) WB:WBVar00250478; (RNAi) WBPaper00029258
- fust-1: (allele) WB:WBVar02148336
- fzo-1: (allele) WB:WBVar02148200
- gad-3: (allele) WB:WBVar00252264
- gale-1: (allele) WBPaper00045849; (allele) WB:WBVar00252002
- garr-1: (allele) WB:WBVar02144783
- gbf-1: (allele) WB:WBVar00251942
- gcc-2 (GRIP and coiled-coil domain-containing protein 2): (allele) WB:WBVar00250450
- gck-3: (allele) WB:WBVar00250300
- gck-4: (RNAi) WBPaper00029258
- gcn-1: (allele) WB:WBVar00252566
- gcp-2.2: (allele) WB:WBVar02125217
- gdi-1: (allele) WB:WBVar00249692
- gei-13 (Gex-3-interacting protein 13): (RNAi) WBPaper00048645
- gei-17: (allele) WB:WBVar00251567; (RNAi) WBPaper00048645
- gei-4: (RNAi) WBPaper00026636; (RNAi) WBPaper00031384
- gen-1: (RNAi) WBPaper00036708
- gfat-2: (allele) WB:WBVar02148326
- gfi-2: (RNAi) WBPaper00029258
- gfl-1: (allele) WB:WBVar00250443
- gfm-1: (allele) WB:WBVar00252120; (allele) WB:WBVar00252158
- gfrp-1 (GTP cyclohydrolase 1 feedback regulatory protein): (allele) WB:WBVar00597541
- ggtb-1: (allele) WB:WBVar02125564; (allele) WB:WBVar02125621; (allele) WB:WBVar02141140; 1 more
- gid-7: (RNAi) WBPaper00006051
- glb-6: (allele) WB:WBVar00252044
- gld-1: (RNAi) WBPaper00031384
- gld-2: (allele) WB:WBVar02146843
- gld-3: (RNAi) WBPaper00005566
- gldi-1: (allele) WB:WBVar00250484
- gldi-8: (allele) WB:WBVar00252882; (RNAi) WBPaper00048645
- glf-1: (allele) WB:WBVar00251300; (allele) WB:WBVar00251475
- glp-4: (allele) WB:WBVar00252519; (RNAi) WBPaper00035931
- glr-4 (GLutamate Receptor family (AMPA)): (allele) WB:WBVar00251939
- glrx-3: (allele) WB:WBVar00600957
- glrx-5: (allele) WB:WBVar00252459
- gmn-1: (allele) WB:WBVar00251139
- gna-2 (glucosamine-phosphate N-acetyltransferase): (RNAi) WBPaper00031384
- goa-1: (allele) WB:WBVar00089556
- gob-1: (RNAi) WBPaper00026837
- gogo-1: (RNAi) WBPaper00029258
- gon-1: (allele) WB:WBVar00251919
- gon-14: (RNAi) WBPaper00029258
- gon-2: (allele) WB:WBVar00251751
- gop-3: (allele) WB:WBVar00252004
- gpb-1: (allele) WB:WBVar00239155; (allele) WB:WBVar00239187
- gpc-2: (allele) WB:WBVar00296739; (RNAi) WBPaper00029258
- gplb-1: (allele) WB:WBVar00252047
- gpr-1: (RNAi) WBPaper00031384
- gpr-2: (RNAi) WBPaper00031384
- grd-1: (allele) WB:WBVar00600849
- grdn-1: (allele) WB:WBVar02125148
- grl-17: (RNAi) WBPaper00036429
- gsa-1: (allele) WBPaper00040471
- gsk-3: (allele) WB:WBVar00251146
- gsox-1: (allele) WB:WBVar00252515
- gsp-1: (allele) WB:WBVar00252875
- gsp-2: (allele) WB:WBVar00249349; (RNAi) WBPaper00029258
- gspd-1: (allele) WB:WBVar00252455
- gsr-1: (allele) WB:WBVar00252228
- gss-1 (Glutathione synthetase): (allele) WB:WBVar00249704
- gtap-1: (allele) WB:WBVar02148200
- gtf-2H2C: (allele) WB:WBVar02148010
- gtf-2H3: (allele) WB:WBVar00250493
- gtf-2H4: (allele) WB:WBVar02146263; (allele) WB:WBVar02146648
- gtl-1: (allele) WB:WBVar00249398
- gtl-2: (allele) WB:WBVar00250456
- guk-1: (allele) WB:WBVar00251474
- H06A10.1: (allele) WB:WBVar02146689
- H06A10.3: (allele) WB:WBVar02146689
- H06A10.t1: (allele) WB:WBVar02146689
- H06I04.3: (allele) WB:WBVar00600887
- H06I04.5: (allele) WB:WBVar00603973
- H12I13.1: (RNAi) WBPaper00031384
- H12I13.7: (allele) WB:WBVar00250182
- H41C03.1: (allele) WB:WBVar02148200
- H41C03.2: (allele) WB:WBVar02148200
- H41C03.3: (allele) WB:WBVar02148200
- hal-2: (allele) WB:WBVar00296709
- ham-3 (SWI/SNF chromatin-remodeling accessory subunit 1): (allele) WB:WBVar00252028; (RNAi) WBPaper00029258
- hars-1: (allele) WB:WBVar00252627; (RNAi) WBPaper00035931
- hasp-1: (allele) WB:WBVar00252451
- hbl-1: (allele) WB:WBVar00249558; (allele) WB:WBVar00252390; (RNAi) WBPaper00005908; 1 more
- hcp-3: (RNAi) WBPaper00029258
- hcp-4: (allele) WBPaper00040589
- hcp-6: (allele) WBPaper00040589; (allele) WB:WBVar00296303; (RNAi) WBPaper00029258
- hda-11: (allele) WB:WBVar02143989; (allele) WB:WBVar02148285
- hecd-1: (RNAi) WBPaper00035946
- hel-1: (RNAi) WBPaper00031057
- hgrs-1: (allele) WB:WBVar00249393
- hil-4: (allele) WB:WBVar00249445
- him-1: (allele) WBPaper00000975
- him-18: (allele) WB:WBVar00251116
- him-4: (RNAi) WBPaper00046120
- him-8: (allele) WB:WBVar00249646
- hipr-1 (Huntington interacting protein related 1): (allele) WB:WBVar00251134
- hira-1: (allele) WB:WBVar00251813
- his-41: (allele) WB:WBVar00249927; (RNAi) WBPaper00029258
- his-65: (RNAi) WBPaper00029258
- his-7: (RNAi) WBPaper00029258
- hlh-1: (allele) WB:WBVar00051372; (allele) WB:WBVar00251030
- hlh-14: (allele) WB:WBVar00249344
- hlh-16: (allele) WB:WBVar00252250
- hlh-4: (RNAi) WBPaper00048645
- hlh-6: (allele) WB:WBVar00249347
- hlh-8: (allele) WB:WBVar00249756; (allele) WB:WBVar02148004
- hmg-12: (allele) WB:WBVar00249826
- hmg-3: (allele) WB:WBVar00251408
- hmg-4: (allele) WB:WBVar00250836; (RNAi) WBPaper00048645
- hmg-5: (allele) WB:WBVar00252237
- hmgr-1: (allele) WB:WBVar00252866; (RNAi) WBPaper00031384
- hmit-1.3 (Proton myo-inositol cotransporter hmit-1.3): (allele) WB:WBVar00317527
- hmp-1: (allele) WB:WBVar00317343
- hmp-2: (allele) WBPaper00032115; (allele) WB:WBVar00296405
- hmr-1: (allele) WBPaper00048594; (allele) WB:WBVar00600965
- hnd-1: (allele) WB:WBVar00249332
- hpo-11: (allele) WB:WBVar00252825
- hpo-18: (RNAi) WBPaper00029258
- hrg-13: (allele) WB:WBVar02125539
- hrg-4: (allele) WB:WBVar00251785
- hrg-7 (Aspartic protease 10): (allele) WB:WBVar01474420
- hrpa-1: (allele) WB:WBVar00249809; (RNAi) WBPaper00035946
- hrpc-1: (allele) WB:WBVar00252870
- hsd-3: (allele) WB:WBVar00250857
- hsf-1: (RNAi) WBPaper00048645
- hsp-1: (allele) WB:WBVar00317330; (RNAi) WBPaper00031384
- hsp-6: (allele) WB:WBVar00249556
- hsp-90: (allele) WB:WBVar00251908
- hsr-9: (RNAi) WBPaper00029258
- hst-1: (allele) WB:WBVar00249661
- htp-3: (allele) WB:WBVar00252280
- htz-1: (allele) WB:WBVar00251353; (RNAi) WBPaper00028549; (RNAi) WBPaper00029258
- hut-1: (allele) WB:WBVar00250428; (RNAi) WBPaper00028549; (RNAi) WBPaper00032977
- iars-1: (RNAi) WBPaper00035931
- icd-1: (allele) WB:WBVar00251694
- icd-2: (allele) WB:WBVar00251901
- icln-1: (allele) WB:WBVar00604084
- icp-1: (allele) WB:WBVar02147895; (RNAi) WBPaper00031384
- ife-1: (allele) WB:WBVar00252764
- ife-3: (allele) WB:WBVar02125540; (allele) WB:WBVar02141138
- ifet-1: (allele) WB:WBVar00251749; (allele) WB:WBVar00600878; (allele) WB:WBVar00604002
- iff-1: (allele) WB:WBVar00249526
- iff-2: (allele) WB:WBVar00249441
- ifg-1: (RNAi) WBPaper00031384
- ift-20: (allele) WB:WBVar00251741
- ift-81: (allele) WB:WBVar00251256
- ify-1: (allele) WB:WBVar00249969; (RNAi) WBPaper00029258
- ikke-1: (allele) WB:WBVar02145120
- ilcr-2: (allele) WB:WBVar00249841
- ima-2: (allele) WB:WBVar00250307; (RNAi) WBPaper00005637
- ima-3: (RNAi) WBPaper00005637
- imb-1: (allele) WBPaper00040589; (allele) WB:WBVar01474416; (RNAi) WBPaper00005637
- imb-2: (allele) WB:WBVar01474219; (allele) WB:WBVar01474430
- imb-3: (RNAi) WBPaper00031384
- imp-2: (allele) WB:WBVar00250390
- inf-1: (allele) WB:WBVar00600928; (allele) WB:WBVar01474422
- inpp-5K: (allele) WB:WBVar00252224
- ints-1: (allele) WBPaper00040589
- ints-3: (allele) WB:WBVar01429641
- ints-6: (allele) WB:WBVar00250595
- inx-12: (allele) WBPaper00040589; (allele) WB:WBVar00252009
- inx-13: (allele) WBPaper00040589
- inx-14: (allele) WB:WBVar00251454; (allele) WB:WBVar00251685
- ipgm-1: (allele) WB:WBVar01474081; (allele) WB:WBVar01474199
- ippk-1: (allele) WB:WBVar00296314
- ire-1: (allele) WB:WBVar00249448; (RNAi) WBPaper00041065
- irx-1: (allele) WB:WBVar00252050
- iscu-1 (NIF system FeS cluster assembly NifU N-terminal domain-containing protein): (allele) WB:WBVar00296296; (allele) WB:WBVar00296721
- isw-1: (RNAi) WBPaper00029258
- itr-1: (allele) WB:WBVar00249924
- itx-1: (allele) WB:WBVar00250572
- JC8.15: (allele) WB:WBVar02146663
- JC8.16: (allele) WB:WBVar02146663
- JC8.4: (allele) WB:WBVar02146663
- JC8.7: (allele) WB:WBVar02146663
- jhdm-1 (JmjC domain-containing histone demethylation protein 1): (allele) WB:WBVar00251646
- jmjc-1: (allele) WB:WBVar02148286
- jmjd-4: (allele) WB:WBVar00250099
- jun-1 (BZIP domain-containing protein;Transcription factor jun-1): (RNAi) WBPaper00029258
- K01A2.16: (allele) WB:WBVar00250995
- K01A2.17: (allele) WB:WBVar00250995
- K01A2.18: (allele) WB:WBVar00250995
- K01A2.19: (allele) WB:WBVar00250995
- K01A2.4: (allele) WB:WBVar00250995
- K01G5.10: (RNAi) WBPaper00031384
- K01G5.12: (allele) WB:WBVar00317447
- K02A2.9: (allele) WB:WBVar00252276
- K02F3.12: (allele) WB:WBVar02143908
- K03A11.8: (allele) WB:WBVar00250265
- K03B4.1: (RNAi) WBPaper00029258
- K05C4.2: (RNAi) WBPaper00029258
- K06A1.2: (allele) WB:WBVar02145144
- K06A1.7: (allele) WB:WBVar02145144
- K06A4.13: (allele) WB:WBVar01429614
- K06A4.t1 (tRNA-Ala): (allele) WB:WBVar01429614
- K07A12.5: (allele) WB:WBVar00252501
- K07C11.10: (allele) WB:WBVar00252024
- K07C11.11: (allele) WB:WBVar00249862; (allele) WB:WBVar02148339
- K07C11.12: (allele) WB:WBVar00249862; (allele) WB:WBVar02148339
- K07C11.14: (allele) WB:WBVar02148339
- K07C11.15: (allele) WB:WBVar02148339
- K07C11.7 (Calcineurin-like phosphoesterase domain-containing protein;UPF0046 protein K07C11.7): (allele) WB:WBVar02148339
- K07C11.8: (allele) WB:WBVar02148339
- K07E3.1: (allele) WB:WBVar02148004
- K07E3.2: (allele) WB:WBVar02148004
- K07E3.9: (allele) WB:WBVar02148004
- K07F5.14: (allele) WB:WBVar00251669
- K07H8.9: (allele) WB:WBVar00251895
- K08D12.3 (CCHC-type domain-containing protein): (RNAi) WBPaper00031384
- K08E3.11 (ncRNA): (RNAi) WBPaper00029258
- K08H10.6: (allele) WB:WBVar00317505
- K09C6.8: (allele) WB:WBVar02143857
- K09E4.1: (RNAi) WBPaper00029258
- K09H9.11: (RNAi) WBPaper00031057
- K09H9.7 (C2H2-type domain-containing protein): (RNAi) WBPaper00031057
- K12C11.1: (allele) WB:WBVar02144180
- K12H4.10: (allele) WB:WBVar00249310
- K12H4.5: (RNAi) WBPaper00029258
- K12H4.t1: (allele) WB:WBVar00249310
- kal-1 (WAP-type 'four-disulfide core): (allele) WB:WBVar00249745
- kars-1: (RNAi) WBPaper00035931
- kbp-1: (RNAi) WBPaper00029258
- kbp-2: (allele) WB:WBVar00249589
- kbp-4: (allele) WB:WBVar00250998
- kcc-3: (allele) WB:WBVar00252276
- kel-10: (allele) WB:WBVar02148010
- ketn-1: (allele) WB:WBVar00251423
- kin-10: (allele) WBPaper00027106
- kin-2: (allele) WB:WBVar00249668
- kin-20: (RNAi) WBPaper00024931
- klc-2: (allele) WB:WBVar00250477
- kle-2: (allele) WB:WBVar00250792
- klf-3: (RNAi) WBPaper00053771
- klp-18: (allele) WB:WBVar00251665
- klp-7: (allele) WB:WBVar00251082
- klu-2: (allele) WB:WBVar00250226; (allele) WB:WBVar02146843
- knl-2: (allele) WBPaper00040589; (allele) WB:WBVar00250753
- knl-3: (RNAi) WBPaper00029258
- kpc-1 (Furin-like protease kpc-1): (allele) WB:WBVar00250121
- ksr-1: (allele) WBPaper00031487
- lact-9: (allele) WB:WBVar00296296; (allele) WB:WBVar00296721
- lag-1 (Suppressor of hairless protein homolog): (allele) WB:WBVar00241108; (allele) WB:WBVar00251835; (RNAi) WBPaper00048645
- larp-1: (RNAi) WBPaper00029258
- lars-1: (RNAi) WBPaper00035931
- lars-2: (allele) WB:WBVar00604041
- lat-1: (allele) WB:WBVar00252873
- lcmt-1: (allele) WB:WBVar02141103
- ldb-1: (RNAi) WBPaper00029258
- lec-2 (32 kDa GBP;Galectin): (allele) WB:WBVar00250894; (allele) WB:WBVar00251925
- lec-3: (allele) WB:WBVar00252058
- lec-5: (allele) WB:WBVar02148200
- lem-4 (Ankyrin repeat and LEM domain-containing protein 2 homolog): (allele) WBPaper00041279
- let-106: (allele) WBPaper00040589
- let-112: (allele) WBPaper00003985
- let-146: (allele) WBPaper00003985
- let-19: (allele) WB:WBVar02125262; (RNAi) WBPaper00024228; (RNAi) WBPaper00031331
- let-2: (allele) WB:WBVar00000376; (allele) WB:WBVar00145368
- let-201: (allele) WB:WBVar00144249
- let-202: (allele) WB:WBVar00144253
- let-203: (allele) WB:WBVar00144250
- let-204: (allele) WB:WBVar00144252
- let-205: (allele) WB:WBVar00144255
- let-206: (allele) WB:WBVar00144254
- let-207: (allele) WB:WBVar00144256
- let-208: (allele) WB:WBVar00144251
- let-23: (allele) WBPaper00001404; (allele) WBPaper00002375
- let-253: (allele) WB:WBVar00089091
- let-289: (allele) WB:WBVar00241946
- let-290: (allele) WB:WBVar00241950
- let-291: (allele) WB:WBVar00241949
- let-292: (allele) WB:WBVar00241952
- let-293: (allele) WB:WBVar00241962
- let-294: (allele) WB:WBVar00241936
- let-295: (allele) WB:WBVar00241965
- let-296: (allele) WB:WBVar00241987
- let-297: (allele) WB:WBVar00242230
- let-302: (allele) WB:WBVar00241958
- let-303: (allele) WB:WBVar00241884
- let-314: (allele) WB:WBVar00241975
- let-327: (allele) WBPaper00001474
- let-351: (allele) WBPaper00000975
- let-352: (allele) WBPaper00000975
- let-353: (allele) WBPaper00000975
- let-355: (allele) WBPaper00040589
- let-356: (allele) WBPaper00000975
- let-357: (allele) WBPaper00000975
- let-359: (allele) WBPaper00000975
- let-360: (allele) WBPaper00000975
- let-361: (allele) WBPaper00000975
- let-363: (allele) WBPaper00000975; (allele) WBPaper00040589; (allele) WBPaper00045317
- let-367: (allele) WBPaper00000975
- let-369: (allele) WBPaper00000975
- let-371: (allele) WBPaper00000975
- let-372: (allele) WBPaper00000975
- let-373: (allele) WBPaper00000975
- let-376: (allele) WBPaper00000975; (allele) WB:WBVar01429501
- let-381: (allele) WBPaper00040589; (allele) WB:WBVar00249337
- let-383: (allele) WBPaper00040589
- let-387: (allele) WBPaper00000975
- let-388: (allele) WBPaper00000975
- let-390: (allele) WBPaper00000975
- let-391: (allele) WBPaper00040589; (allele) WB:WBVar00249490
- let-392: (allele) WBPaper00000975
- let-394: (allele) WB:WBVar00146507
- let-421: (allele) WBPaper00001474; (allele) WB:WBVar00242175
- let-438: (allele) WB:WBVar00242244
- let-440: (allele) WBPaper00001474
- let-45: (allele) WB:WBVar00146730
- let-453: (allele) WB:WBVar00242251
- let-46: (allele) WB:WBVar00146731
- let-463: (allele) WB:WBVar00242252
- let-464: (allele) WB:WBVar00242091
- let-47: (allele) WB:WBVar00146732
- let-48: (allele) WB:WBVar00146733
- let-481: (allele) WBPaper00001474
- let-49: (RNAi) WBPaper00031331
- let-502: (allele) WBPaper00040589; (RNAi) WBPaper00046120
- let-504: (allele) WB:WBVar00296313
- let-505: (allele) WBPaper00003985
- let-510: (allele) WB:WBVar00146660
- let-52: (allele) WBPaper00000813
- let-522: (allele) WBPaper00040589; (RNAi) WBPaper00029258
- let-526: (allele) WBPaper00040589; (allele) WBPaper00045317; (allele) WB:WBVar00251769; 2 more
- let-533: (allele) WB:WBVar00604092
- let-546: (allele) WB:WBVar00146484
- let-547: (allele) WB:WBVar00146516
- let-548: (allele) WB:WBVar00146547
- let-549: (allele) WB:WBVar00146463
- let-56: (allele) WBPaper00000813
- let-571: (allele) WB:WBVar00146541
- let-572: (allele) WB:WBVar00146479
- let-573: (allele) WB:WBVar00146496
- let-578: (allele) WB:WBVar00146612
- let-58: (allele) WBPaper00000592
- let-580: (allele) WB:WBVar00146648
- let-582: (allele) WB:WBVar00146654
- let-59: (allele) WBPaper00000592; (allele) WBPaper00000813
- let-60: (allele) WBPaper00001355; (allele) WBPaper00001366; (allele) WBPaper00001485; 6 more
- let-607: (allele) WBPaper00040589; (allele) WB:WBVar00250416; (RNAi) WBPaper00048645
- let-61: (allele) WBPaper00000813
- let-611: (allele) WBPaper00040589
- let-613: (allele) WB:WBVar00146467
- let-618: (allele) WBPaper00003985
- let-63: (allele) WBPaper00000813
- let-630: (allele) WBPaper00040589
- let-64: (allele) WBPaper00000813; (allele) WBPaper00001522
- let-651: (allele) WBPaper00001040
- let-656: (allele) WBPaper00001522
- let-66: (allele) WBPaper00000813
- let-67: (allele) WBPaper00000813
- let-68: (allele) WBPaper00000813
- let-69: (allele) WBPaper00000813
- let-7: (allele) WBPaper00031590
- let-70: (allele) WBPaper00000813; (allele) WB:WBVar00604044; (RNAi) WBPaper00002501
- let-71: (allele) WBPaper00000813
- let-72: (allele) WBPaper00000813
- let-73: (allele) WBPaper00000813
- let-754: (allele) WB:WBVar00251681
- let-756: (allele) WBPaper00006107; (allele) WB:WBVar00600921
- let-765: (RNAi) WBPaper00031057
- let-767: (RNAi) WBPaper00042257
- let-783: (allele) WB:WBVar00242362
- let-87: (allele) WB:WBVar00241716
- let-91: (allele) WBPaper00000813
- let-92: (allele) WBPaper00000813; (RNAi) WBPaper00031384
- let-976: (allele) WB:WBVar00241784
- let-979: (allele) WB:WBVar00241769
- let-981: (allele) WB:WBVar00241840
- let-982: (allele) WB:WBVar00604095
- let-983: (allele) WB:WBVar00604200
- let-984: (allele) WB:WBVar00604094
- letm-1: (allele) WB:WBVar00250242
- lev-10: (allele) WB:WBVar02148335
- lev-11: (allele) WB:WBVar00144257; (allele) WB:WBVar00317324; (RNAi) WBPaper00029258
- lex-1: (allele) WB:WBVar00296730; (RNAi) WBPaper00029258
- lgc-36: (allele) WB:WBVar00251590
- lgg-1 (Protein lgg-1): (allele) WBPaper00040312
- lgg-2: (allele) WB:WBVar02125195
- lgg-3: (allele) WB:WBVar00250621
- lgmn-1: (allele) WB:WBVar00251584
- lido-16: (allele) WB:WBVar00296309
- lim-6: (allele) WB:WBVar00296421
- lim-7: (allele) WBPaper00040589; (allele) WB:WBVar00249706
- lin-1: (allele) WB:WBVar01429597
- lin-12: (allele) WBPaper00031590
- lin-26: (RNAi) WBPaper00048645
- lin-28: (allele) WB:WBVar00252965
- lin-29: (allele) WB:WBVar00249826
- lin-35: (allele) WB:WBVar00252895
- lin-38: (allele) WB:WBVar00249765
- lin-4 (ncRNA): (allele) WB:WBVar02146687
- lin-40: (RNAi) WBPaper00003578; (RNAi) WBPaper00029258; (RNAi) WBPaper00048645
- lin-41: (allele) WBPaper00031590
- lin-42: (allele) WB:WBVar00251039; (RNAi) WBPaper00024931

Identifier: WBPhenotype:0000062
Parent terms: is a organism development variant
Child terms with annotated genes: embryonic lethal (3556); larval lethal (1387); adult lethal (92); terminal arrest variable (40); sexually dimorphic lethality (25)
